positive regulation of artery morphogenesis
Homo sapiens, Gene Ontology annotations

Any process that activates or increases the frequency, rate or extent of artery morphogenesis.

Identifier: GO:1905653
Synonyms: positive regulation of arterial morphogenesis; positive regulation of arteriogenesis; up regulation of arterial morphogenesis; up regulation of arteriogenesis; up regulation of artery morphogenesis; up-regulation of arterial morphogenesis
Parent terms: is a positive regulation of developmental process; is a regulation of artery morphogenesis
Regulates: positively regulates artery morphogenesis
Aspect: biological process
Evidence codes: IEA electronic annotation; ISS sequence or structural similarity

Genes annotated directly (5):
- AKT3 (AKT serine/threonine kinase 3): involved in, IEA
- EDN1 (endothelin 1): involved in, IEA
- MDK (midkine): involved in, ISS; IEA
- NFATC3 (nuclear factor of activated T cells 3): involved in, ISS
- RTN4 (reticulon 4): involved in, ISS
